interleukin-11 receptor activity (GO:0004921)
Homo sapiens, miEAA, GO Annotations indirect mature

microRNAs (92):
hsa-let-7a-5p, hsa-let-7b-5p, hsa-let-7c-3p, hsa-let-7c-5p, hsa-let-7d-5p, hsa-let-7e-5p, hsa-let-7f-5p, hsa-let-7g-5p, hsa-let-7i-5p, hsa-miR-1184, hsa-miR-124-3p, hsa-miR-125b-5p, hsa-miR-126-5p, hsa-miR-1277-3p, hsa-miR-1292-3p, hsa-miR-1304-3p, hsa-miR-1307-3p, hsa-miR-1537-3p, hsa-miR-1915-3p, hsa-miR-192-5p, hsa-miR-202-3p, hsa-miR-2052, hsa-miR-215-5p, hsa-miR-219a-1-3p, hsa-miR-221-5p,
hsa-miR-23a-3p, hsa-miR-331-5p, hsa-miR-335-3p, hsa-miR-346, hsa-miR-34a-5p, hsa-miR-34b-3p, hsa-miR-34c-5p, hsa-miR-3619-3p, hsa-miR-4284, hsa-miR-4330, hsa-miR-4418, hsa-miR-4438, hsa-miR-4458, hsa-miR-4500, hsa-miR-451a, hsa-miR-4529-5p, hsa-miR-4638-5p, hsa-miR-4678, hsa-miR-4695-3p, hsa-miR-4722-3p, hsa-miR-4726-3p, hsa-miR-4738-3p, hsa-miR-4753-3p, hsa-miR-4768-5p, hsa-miR-4793-5p,
hsa-miR-4795-3p, hsa-miR-495-3p, hsa-miR-509-3-5p, hsa-miR-509-5p, hsa-miR-510-3p, hsa-miR-515-5p, hsa-miR-5197-5p, hsa-miR-519d-5p, hsa-miR-519e-5p, hsa-miR-548ae-3p, hsa-miR-548ah-3p, hsa-miR-548aj-3p, hsa-miR-548am-3p, hsa-miR-548aq-3p, hsa-miR-548at-3p, hsa-miR-548ay-3p, hsa-miR-548j-3p, hsa-miR-548x-3p, hsa-miR-5582-3p, hsa-miR-5680, hsa-miR-5688, hsa-miR-5695, hsa-miR-570-3p, hsa-miR-619-5p, hsa-miR-630,
hsa-miR-6504-3p, hsa-miR-6509-5p, hsa-miR-653-5p, hsa-miR-6727-3p, hsa-miR-6741-3p, hsa-miR-6747-3p, hsa-miR-6764-5p, hsa-miR-6790-3p, hsa-miR-6807-5p, hsa-miR-6809-3p, hsa-miR-6821-3p, hsa-miR-6833-3p, hsa-miR-6840-3p, hsa-miR-6890-3p, hsa-miR-7151-3p, hsa-miR-7156-3p, hsa-miR-98-5p
